microRNA set: RNF152
Species: Homo sapiens
Database: miEAA, miRTarBase mature

microRNAs (59):
hsa-miR-101-3p hsa-miR-1238-3p hsa-miR-128-3p hsa-miR-1288-5p hsa-miR-134-3p hsa-miR-203b-3p hsa-miR-204-3p hsa-miR-216a-3p hsa-miR-223-5p hsa-miR-27a-3p hsa-miR-27b-3p hsa-miR-30c-1-3p hsa-miR-30c-2-3p hsa-miR-3126-3p hsa-miR-3192-5p hsa-miR-342-3p hsa-miR-3650 hsa-miR-3681-3p hsa-miR-377-3p hsa-miR-4305 hsa-miR-4314 hsa-miR-4499 hsa-miR-4635 hsa-miR-4646-5p hsa-miR-4680-5p
hsa-miR-4731-3p hsa-miR-4768-5p hsa-miR-4789-3p hsa-miR-4801 hsa-miR-5009-3p hsa-miR-513a-5p hsa-miR-514a-3p hsa-miR-5186 hsa-miR-526b-5p hsa-miR-548av-3p hsa-miR-548g-3p hsa-miR-5683 hsa-miR-5692a hsa-miR-5694 hsa-miR-574-5p hsa-miR-619-5p hsa-miR-6506-5p hsa-miR-652-3p hsa-miR-670-3p hsa-miR-6731-5p hsa-miR-6788-5p hsa-miR-6817-3p hsa-miR-6833-3p hsa-miR-6857-3p hsa-miR-6867-5p
hsa-miR-6873-3p hsa-miR-6878-5p hsa-miR-7110-3p hsa-miR-7114-5p hsa-miR-7158-3p hsa-miR-7851-3p hsa-miR-8085 hsa-miR-8485 hsa-miR-873-3p
